GO term: negative regulation of tumor necrosis factor superfamily cytokine production
Species: Bos taurus
Database: Gene Ontology annotations
Description: Any process that stops, prevents or reduces the frequency, rate or extent of tumor necrosis factor superfamily cytokine production.
Identifier: GO:1903556
Synonyms: down regulation of TNFSF cytokine production; down regulation of tumor necrosis factor superfamily cytokine production; down-regulation of TNFSF cytokine production; down-regulation of tumor necrosis factor superfamily cytokine production; downregulation of TNFSF cytokine production; downregulation of tumor necrosis factor superfamily cytokine production
Parent terms: is a negative regulation of cytokine production; is a regulation of tumor necrosis factor superfamily cytokine production
Regulates: negatively regulates tumor necrosis factor superfamily cytokine production
Child terms with annotated genes: negative regulation of tumor necrosis factor production (28); negative regulation of tumor necrosis factor (ligand) superfamily member 11 production (1)
Aspect: biological process
Evidence codes: IEA electronic annotation

Genes annotated directly (1):
- CD274 (CD274 molecule): involved in, IEA

Further genes annotated to more specific terms (29):
ADIPOQ, ARG2, ARRB2, BPI, CACTIN, CHRNA7, CIDEA, CLEC4A, DEFB114, ELF4, FXR1, GHRL, IGF1, IL27RA, IL37, IRAK3, LBP, LTF, MC1R, NFKBIL1, NLRC3, NR1H4, POMC, PTPN22, THBS1,
TLR6, TNFAIP3, VSIR, ZC3H12A
